microRNA set: ARL6IP1
Species: Homo sapiens
Database: miEAA, NPInter mature

microRNAs (157):
hsa-miR-10b-3p hsa-miR-1229-3p hsa-miR-1244 hsa-miR-1251-5p hsa-miR-1253 hsa-miR-125b-2-3p hsa-miR-1276 hsa-miR-1277-3p hsa-miR-1283 hsa-miR-1291 hsa-miR-1298-5p hsa-miR-1305 hsa-miR-130a-3p hsa-miR-130b-3p hsa-miR-1323 hsa-miR-1324 hsa-miR-135a-3p hsa-miR-138-1-3p hsa-miR-138-2-3p hsa-miR-139-3p hsa-miR-144-3p hsa-miR-145-3p hsa-miR-148a-3p hsa-miR-148b-3p hsa-miR-152-3p
hsa-miR-155-3p hsa-miR-16-2-3p hsa-miR-181b-3p hsa-miR-182-3p hsa-miR-186-3p hsa-miR-187-3p hsa-miR-1914-3p hsa-miR-195-3p hsa-miR-19a-3p hsa-miR-19b-1-5p hsa-miR-208a-3p hsa-miR-208b-3p hsa-miR-20a-3p hsa-miR-211-5p hsa-miR-2115-3p hsa-miR-214-3p hsa-miR-217-5p hsa-miR-218-2-3p hsa-miR-219a-2-3p hsa-miR-222-3p hsa-miR-2276-3p hsa-miR-23a-3p hsa-miR-23b-3p hsa-miR-23c hsa-miR-28-3p
hsa-miR-29a-3p hsa-miR-29b-2-5p hsa-miR-301a-3p hsa-miR-301b-3p hsa-miR-302f hsa-miR-30e-3p hsa-miR-3119 hsa-miR-3120-3p hsa-miR-3129-5p hsa-miR-3143 hsa-miR-3159 hsa-miR-3163 hsa-miR-3166 hsa-miR-3185 hsa-miR-3190-5p hsa-miR-3191-3p hsa-miR-328-3p hsa-miR-338-3p hsa-miR-34a-3p hsa-miR-361-3p hsa-miR-3666 hsa-miR-369-3p hsa-miR-374a-3p hsa-miR-376c-3p hsa-miR-377-3p
hsa-miR-379-3p hsa-miR-384 hsa-miR-411-3p hsa-miR-425-3p hsa-miR-4262 hsa-miR-4267 hsa-miR-4295 hsa-miR-4311 hsa-miR-4318 hsa-miR-4327 hsa-miR-4328 hsa-miR-449b-3p hsa-miR-449c-3p hsa-miR-454-3p hsa-miR-466 hsa-miR-486-3p hsa-miR-488-3p hsa-miR-491-3p hsa-miR-493-5p hsa-miR-494-3p hsa-miR-495-3p hsa-miR-499a-3p hsa-miR-507 hsa-miR-509-3-5p hsa-miR-509-3p
hsa-miR-513a-3p hsa-miR-513b-5p hsa-miR-516a-3p hsa-miR-516b-3p hsa-miR-518a-3p hsa-miR-519a-3p hsa-miR-519b-3p hsa-miR-519c-3p hsa-miR-520g-3p hsa-miR-520h hsa-miR-527 hsa-miR-532-3p hsa-miR-541-3p hsa-miR-545-3p hsa-miR-548a-3p hsa-miR-548a-5p hsa-miR-548b-3p hsa-miR-548c-3p hsa-miR-548d-3p hsa-miR-548e-3p hsa-miR-548f-3p hsa-miR-548g-3p hsa-miR-548h-5p hsa-miR-548i hsa-miR-548j-5p
hsa-miR-548k hsa-miR-548l hsa-miR-548m hsa-miR-548n hsa-miR-548o-3p hsa-miR-548w hsa-miR-551b-3p hsa-miR-551b-5p hsa-miR-553 hsa-miR-557 hsa-miR-559 hsa-miR-561-3p hsa-miR-5688 hsa-miR-570-3p hsa-miR-576-3p hsa-miR-583 hsa-miR-593-3p hsa-miR-606 hsa-miR-624-3p hsa-miR-629-3p hsa-miR-655-3p hsa-miR-656-3p hsa-miR-675-3p hsa-miR-7-2-3p hsa-miR-7153-5p
hsa-miR-758-3p hsa-miR-759 hsa-miR-875-3p hsa-miR-877-3p hsa-miR-888-3p hsa-miR-922 hsa-miR-936
